Organism: Homo sapiens
Source: Harmonizome dataset DepMap CRISPR Gene Dependency
Set type: cell line
Association: gene-cell line associations by sensitivity of cell line to gene knockdown
Measurement: relative cell proliferation

Genes (558):
ARL14EP, ATPAF1, RIMS2, PFKP, ARHGAP17, KRIT1, HOXA3, NET1, SNTB2, CYRIB, ACAP2, USP47, ASAP1, MYO1C, SETDB2, DMBT1, PKIA, CPLX2, IFNA14, M6PR, SBF2, CLDND1, PPP2CB, CLIC6, FRAT1,
RNF7, CLCA2, PWWP3A, HINT1, NAV2, AUNIP, RBFOX2, SACS, HINT2, UBOX5, TMEM181, CCM2, C1QTNF2, CYP4F2, SLC18A2, PUS3, SENP7, PPP6R2, FEM1C, CYS1, TBC1D22A, HMHB1, FLYWCH2, AGK, WDR89,
PDGFRL, ARIH2, RRP1B, CABS1, HRAS, CD3E, EDRF1, USP38, CEP120, ARHGAP1, RAP1GDS1, KRTAP10-11, TTC33, IMPA1, CENPQ, STRN, EIF4EBP2, DDX31, C2orf69, FANCC, GDF11, CATIP, ALPP, MSX1, MSN,
KNDC1, RNASEH2B, TAS1R2, SLK, TOMM7, LZTS2, TSLIG2, KLF10, ALG9, STS, PARP1, AKT1S1, PPP4R1, FJX1, ABR, POGLUT1, JPH2, IFNA17, KHDC1L, RCE1, OR5AK2, DNAJC2, PRKAR2A, IFI16, PIP4P2,
DEDD2, CLPSL1, TMA7, FLOT1, PLIN4, LRCH4, SLC25A37, TLNRD1, MCM9, PKNOX1, LGALS9C, CYP4F12, RPS27L, ZWILCH, PRKCSH, MYH3, MISP, CEP57, PRDM16, ARHGAP12, SNX17, MYBL1, LILRA4, MSL3, GRK7,
WDR44, GSTO1, RNF170, HMGXB3, SIN3B, COL9A3, DTX2, PYCR3, COMMD5, HIRIP3, OCRL, GRAMD1A, PCK1, B3GNT3, PSME1, ACOX3, HMCES, POC5, IPO5, ZNF613, DGKA, KCTD12, FANCA, DYNC1LI1, IL21R,
FRAT2, UPP1, DKK3, OR2B11, IP6K3, SLC38A12, IP6K2, CLVS2, ZNF485, CCNG1, SGTA, CLUH, RNF186, GNL1, SSX1, IPO4, GPC2, GYPC, ERCC1, WFDC1, RTL8B, OGFOD1, APEX2, SLMAP, BLCAP,
PGM5, FAM193B, PPTC7, TP53AIP1, VWA1, EPN1, MACIR, SNRK, ZNF532, SEPTIN2, FGFR1OP2, CLN6, PCYOX1, FANCG, MARCHF11, MAGED1, TUSC2, CYP4F11, TIAL1, CEND1, AIDA, HOGA1, ATAD3B, HLA-DMA, VAPA,
PLEKHJ1, CBR4, WDR38, RAF1, ATRX, GAL3ST4, RUFY2, AJUBA, AP3B1, PASK, BICD2, NEMF, GOT1, SLC7A14, FMR1NB, CADM4, ANP32A, ATMIN, KHDRBS1, DUSP12, CYREN, ALKBH3, BRIP1, LIF, ALKBH5,
FAM91A1, TANK, ERCC4, FBRSL1, ZNF668, HS1BP3, RBM34, QTMAN, UBE2F, VCPIP1, DNASE1, CYP19A1, GDF7, KCNT1, ATAD3A, BTG1, NEK1, CTSC, PARP10, SORD, FANCF, GORASP1, ZYX, TMSB15A, FANCD2,
PRB2, HLA-B, PRADC1, RAD51B, ELOA, TMEM70, RBPJ, KMT2B, NOSIP, SLC4A1AP, CCDC93, MDM4, NME4, FANCI, RADIL, KRTAP10-1, POLE4, H4C2, XRRA1, EBAG9, BEND4, MGLL, GUCA2A, RAB35, PHF23,
EIF4EBP3, APBB1, GATAD1, SEMA3A, MAGEC3, ADK, ORC2, FANK1, FUT5, MOGS, ZSCAN30, ACSS2, CDIP1, ZNF155, NPAS1, FBXL4, ARHGEF17, NAB2, AXL, CREB3L3, DAXX, MAZ, FCRL6, TAF4, SDCBP,
NSUN5, PPM1G, NUDCD1, OLFM2, TMEM213, CORO1C, GLI4, DLG4, HSD11B1L, RSPO2, CYP2U1, ZNF98, NONO, CMTM2, USP1, UGT2A3, SPINK7, OR5B2, FANCL, DVL2, ZFAND5, IGSF23, MUC5B, CAMKMT, ERLIN1,
NSRP1, GLRX2, LRRC14B, USP6, SMC1B, SECISBP2L, CMC1, NFYA, PTER, ZNF236, POU4F2, MYCBP, HSP90AB1, ZNF142, ITPKB, ASPRV1, NFKBIB, PLEKHN1, MAPRE1, WASHC4, RNASEH2A, IMPA2, PRKG2, AASDHPPT, TAGLN,
CDK5, EDC4, ERCC6L, RNASEH2C, PUM1, ZNF419, ZNF12, GALP, IFT46, GLO1, MRGPRX1, UBE2T, CCDC85B, MYOM2, UNC45A, OR52N2, CCM2L, HORMAD1, APCS, ZNF28, TMEM63A, C14orf180, TRERF1, KMT5B, TOR3A,
TBC1D13, RTL3, ZNF333, SAFB, ZNF428, KPNA4, ZNF24, SH3BGRL2, SEPHS1, FGF18, ANAPC13, CWC27, GPR15LG, NME9, BRI3, GPR37L1, CEP170, ALG12, PEF1, INPP5A, LRRC2, DPH6, TMEM130, ARHGAP23, CCDC7,
NKAPD1, FAAP100, PDZD11, EXOC2, CRACDL, CCDC137, RAB42, ZKSCAN1, XRCC4, STT3A, PRAG1, A3GALT2, CALM1, THAP12, BSN, C3orf38, LCE2D, SFT2D3, OTUD4, MADCAM1, ZNF622, CHTF18, NUDCD2, PTPRG, RAB20,
ATP5MC1, ZMYND15, GTF2H5, TRIP13, GPR155, HSPA14, DPM3, KRTAP5-1, LVRN, NCDN, ZNF285, KLHDC4, HERPUD2, CRISP2, KRTAP13-1, TCAF1, CMTM4, RFWD3, SLC25A28, C1orf50, POLE3, C14orf119, PPP2R5C, FOXP1, CAMK2D,
TCHP, STIP1, RPL41, SZRD1, BLTP2, IFNA1, QRICH1, SLX9, NSFL1C, UGT2B7, FABP6, SMG8, MEX3C, ATPAF2, ATP5MC3, PAK2, MS4A2, NACA2, ACTR5, CNOT2, ADH5, S1PR4, TRIM10, BRAP, PHOSPHO1,
CEP19, FAM185A, SUMO1, TSPAN15, KAT14, H3C2, PALB2, TSC22D4, CTNNB1, DPM2, DMRTB1, HROB, HIKESHI, DNASE1L2, PRAP1, B4GALNT4, BBS9, LTN1, UBE2O, LYPLA1, ZNF763, DRAP1, TXNDC17, ZMIZ1, TIGD5,
MT1M, BAZ1B, IQSEC2, EEIG2, MC3R, OR13C4, LSP1, C1QC, SAMD4A, HOXD12, BARX2, CDA, DNAJC22, C16orf86, CNOT12, ARF6, UGT1A7, RBM12, HSP90AA1, ZMYND8, TRPA1, ASH2L, CRK, ADRM1, CNOT7,
LDB3, GALM, PNMA6A, ACTN1, MS4A5, NTN1, GRP, ZNF398, FTO, C8G, MAPK7, OOEP, ANKRD11, EIF4A2, FMC1, ARMC5, SPHK1, ST6GALNAC6, KLK14, OR51A4, TSKS, ZFAT, RRP36, SERP1, SLC43A2,
JUN, SREK1, ZDHHC19, ZW10, LIG4, MKRN2, SLC12A9, TUBD1

Gene list: RPE1SS119
Immortalized Epithelial Cells, Retinal cell line (Cancer Dependency Map)
Link: https://depmap.org/portal/cell_line/ACH-002465
